Organism: Mus musculus
Source: miEAA, GO Annotations indirect mature

microRNAs (28):
mmu-miR-139-5p, mmu-miR-3089-5p, mmu-miR-466l-5p, mmu-miR-126a-3p, mmu-miR-106b-5p, mmu-miR-324-3p, mmu-miR-155-5p, mmu-miR-466d-5p, mmu-miR-141-3p, mmu-miR-1199-5p, mmu-miR-21a-5p, mmu-miR-26a-5p, mmu-miR-301b-3p, mmu-miR-31-5p, mmu-miR-466k, mmu-miR-466i-5p, mmu-miR-133a-3p, mmu-miR-1896, mmu-miR-200c-3p, mmu-miR-181b-5p, mmu-miR-200b-3p, mmu-miR-340-5p, mmu-miR-17-5p, mmu-miR-124-3p, mmu-miR-20a-5p,
mmu-miR-3082-5p, mmu-miR-5135, mmu-miR-1195

microRNA set: stress-activated protein kinase signaling cascade (GO:0031098)
